ccr chemokine receptor binding
Homo sapiens, Harmonizome dataset GO Molecular Function Annotations 2015

Interacting selectively and non-covalently with a CCR chemokine receptor. (Gene Ontology, GO_0048020)

Link: http://amigo.geneontology.org/amigo/term/GO:0048020
Set type: molecular function

Genes (16):
CCL17 CCL19 CCL2 CCL21 CCL23 CCL25 CCL3 CCL5 CCL7 CCR2 CCRL2 CNIH4 CXCL13 JAK1 STAT1 STAT3
